Transcription factor: ZNF709 (zinc finger protein 709)
Species: Homo sapiens
Database: ChEA3 tissue library, breast
Content: genes co-expressed with the factor in samples of this tissue

Co-expressed genes (300):
OR12D3, RPL36AP35, RP11-1217F2.22, KRTAP13-4, ZNF45, ZNF780A, HOXA13, RP11-635O16.1, HOXA11, BOD1L2, RP11-754I20.1, AC152010.1, RPS4XP12, ENPP7P14, RPS26P35, GPR156, HSPE1P19, RP11-56P9.5, B3GNT2P1, OR3D1P, MESTP2, RP11-956A19.1, IGKV2-23, POTEA, OR51M1,
TAAR9, IGHV1OR16-3, NCAPD2P1, IGHV1-12, RP4-633H17.2, PABPC1P13, RP11-388G3.1, EFCAB8, RPS5P7, SPA17P1, MAP1LC3P, MKNK2P1, RP11-466F5.4, GM2AP1, HMGB3P14, PABPC1P12, RD3, CTD-2553L13.7, DRD5P2, OR4K6P, CXorf65, OR5M5P, OR51G1, KIR2DS5, CTD-2272G21.2,
IGKV1-22, CFL1P2, GFRA2, RP11-293G6__B.8, RP11-15E1.6, RP4-591B8.3, RPL7L1P12, RP11-502M1.1, SFTPC, RPP40P1, IGKV2D-23, CTD-2302A16.2, MED28P5, RP11-324J13.1, CPLX3, RP11-170L3.5, KCNT1, RPS21P8, AC009237.5, MEMO1P4, GU182357.6, RP1-281E18.1, IGLV7-35, RP11-468N14.5, CDH22,
RP11-365H23.1, FAM90A7, CHEK2P5, RP1-241P17.7, NPS, KRTAP2-5P, RP11-266I3.8, AL590762.11, RP11-399L7.3, REXO1L4P, RP11-32P22.1, FAM90A21P, PYDC2, CELA2B, RP5-945F2.1, RP11-1053O12.1, TUBB4BP4, RPS27P12, OR4A5, RNF5P1, YR211F11.2, SETD6P1, TEX36, OR9S24P, RP11-776A13.4,
RP11-113C12.2, EFHB, RP11-1007J8.1, IGKV1D-22, RP11-707M1.7, RP11-72M10.7, RP11-210H10__A.1, CCNYL3, PCDH8P1, RP11-96J19.1, RP11-1109M24.12, CCDC28A-AS1, CTSLP1, RP11-1217F2.19, RP11-216P16.7, RP11-472G23.3, TFPT, IMPDH1P6, PDLIM1P2, KB-288A10.17, AC004754.3, CCDC102A, NKX6-2, RGSL1, SMARCE1P4,
IL2RG, TMEM100, EGLN3P1, CYP46A4P, RP4-777G9.1, RP11-989E6.11, LRIT1, OR5AM1P, OSBPL9P1, RP11-738O11.13, DEFB113, SEMA6D, TRAPPC2B, AP000351.3, GLULP3, AC007312.3, HMGN2P39, RP11-107C10.1, AC006987.5, OR8U3, RP11-94P14.1, YBX2P1, RP11-361A21.3, MTCO3P10, RP4-785G19.2,
BNIP3P36, RP11-158D2.1, RPA2P3, AC090774.2, GPRASP3P1, AC004987.9, ARL2BPP6, RP11-496I2.4, PCARE, TSPYL6, METTL15P3, RP11-735A19.3, MTND4LP7, PDLIM1P3, RPSAP10, OR7E102P, SLC10A6, AC002429.5, FAM151B, RP11-1217F2.21, KRT18P64, EIF2S2P2, RP11-197O8.1, MARCHF3, HS3ST5,
MTND5P6, AKAP8P1, CNN2P3, FUT7, RPL35AP21, IFNA21, RP11-511I11.2, BRD7P4, RP11-30P6.1, SYN1, TYRO3P, LHCGR, RP5-1050K3.3, RP11-493E3.1, RP11-626K17.5, SLC25A6, CR848007.5, WDR75, VN1R17P, RP11-79C23.1, CFAP77, AC128677.3, RP11-468N14.1, ZNF611, RP11-81A1.8,
SPTLC1P4, RP11-152F13.10, KIR2DS1, RP11-392A14.9, UBL4B, RPL7L1P9, OSTCP5, EGLN2, MTND4P4, RP11-44F14.4, GALNTL6, NPIPB1P, XTBD1P1, OR7E62P, CNN2P2, COLEC11, RP11-157L3.11, PABPC1P8, CDX4, TRGVB, RP11-501C14.9, RP11-707O23.5, FUT8, OR2T11, AC006987.6,
FAM90A10, RP11-466F5.3, RAP1GAP, MTATP6P19, AC002366.3, LINC00328-2P, RP11-310H4.6, ALOX12P2, TRPV3, RP11-29O6.2, MRPL22, CASQ1, ZP3RP, SMARCE1P3, RP11-287F9.1, MPP4, AL590763.16, BORCS8P1, AL121578.7, FOLH1B, TRMT112P3, KARS1P2, RP11-479A21.1, RGS17, RP11-5P18.10,
AC004022.8, NR4A3, AP1S2P1, AC125634.1, RP11-568G11.4, PIK3C2B, RP11-192C21.3, DTX2P1, CDC27P2, OFD1P17, RP11-548K12.10, RPL10AP5, SPMIP7, NUDT1, RP11-644F5.12, TSPAN10, MTCYBP29, MTCYBP32, SH2B1, RGPD4, SYT7, GTF2IP12, RP5-1173I20.1, OR7E122P, IGLVIVOR22-1,
CEACAM22P, TBX21, CFL1P3, KLF2P2, MT1HL1, RP11-366M4.14, ZSCAN5A, OR5AP1P, ANKRD30BP2, ACKR2, TYW1, RP11-548K12.3, SAMD7, CNOT9, MOBP, PSTK, KLHL26, MTND4P32, RP11-582E3.4, PZP, AF186192.5, WBP11P1, RP11-1281K21.3, KNOP1P5, FOXO4
